Structure: V2L.pppp
Species: Caenorhabditis elegans
Database: WormBase anatomy annotations
Description: post-embryonic cell of pedigree V2L.pppp
Identifier: WBbt:0007410
Parent terms: is a post-embryonic cell

Genes expressed here (1):
- lin-42 (PAS domain-containing protein;Period protein homolog lin-42): WBPaper00003729
